Organism: Homo sapiens
Source: Human Phenotype Ontology gene annotations

Genes with this phenotype in their diseases (3):
- GUCA1A (guanylate cyclase activator 1A): Central areolar choroidal dystrophy (ORPHA:75377, frequent)
- PRPH2 (peripherin 2): Central areolar choroidal dystrophy (ORPHA:75377, frequent)
- GUCY2D (guanylate cyclase 2D, retinal): Central areolar choroidal dystrophy (ORPHA:75377, frequent)

Phenotype: Foveal photoreceptor outer segment loss on macular OCT
Identifier: HP:0030615
Parent terms: is a Abnormal foveal morphology on macular OCT
